Organism: Xenopus laevis
Source: Gene Ontology annotations
Aspect: biological process
Evidence codes: IDA direct assay; IEA electronic annotation; IMP mutant phenotype; ISS sequence or structural similarity

Genes annotated directly (3):
- foxc1.L (forkhead box C1 L homeolog): acts upstream of or within, ISS
- foxi1.L (forkhead box I1 L homeolog): acts upstream of or within, IMP PMID:17229765
- pcdh7.L (protocadherin 7 L homeolog): acts upstream of or within, IDA PMID:9512415; IEA

Genes annotated directly: acts upstream of or within, IEA (156):
pcdh8l.S, pcdh12.L, nectin3.L, stab2.L, cdh7.S, cdh15.L, bmp7.L, lama4.L, parva.L, pcdh8.2.L, pcdh8.L, cdh8.L, fat2.L, postn.L, pcdhac2.L, celsr3.S, cdh11.L, ctnnal1.S, cdh3.S, itga5.S, cdh1.L, cdh4.S, pcdhga3.L, jup.L, jup.S,
parvb.S, fat4.L, pcdh8.S, celsr1.S, nectin4.S, ctnnb1.L, ctnnb1.S, thbs1.S, thbs4.S, vcan.L, pcdha13.S, lyve1.L, cdhr1.L, fat4.S, cdh26.S, cdhr4.L, thbs2.S, thbs4.L, pcdhac2.S, itga9.L, jam3.S, tnfaip6.L, thbs2.L, cdh18.S, pcdha13.L,
ncam1.L, hapln1.L, itga8.L, pcdh10.S, ctnna2.L, cdh6.L, hapln3.L, itga8.S, itga6.S, pcdh10.L, celsr2.L, dchs1.S, fat2.S, itga3.L, ninj1.L, comp.S, pcdh1.S, cdh24.L, kitlg.S, pcdhgc4.L, cdhr1.S, tnfaip6.S, cdh26.L, itga4.L, cdh12.L,
ninj1.S, pcdh19.S, cdh7.L, jam3.L, cdh19.S, nrcam.S, fat3.S, thy1.L, kitlg.L, cdh4.L, mxra8.L, dsg2.S, pcdh18.L, hapln1.S, pcdh12.S, cdh2.S, cd44.S, cdh6.S, cdh5.L, pcdhgc4.S, ncam1.S, pcdh18.S, cdh17.L, postn.S, cdh9.S,
cdh3.L, parvg.S, cdh1.S, itga2.L, pcdh11x.S, itga11.S, itga2b.S, cdh22.L, vcl.S, pcdh8.2.S, itga7.L, cdh11.S, ctnna2.S, cdh15.S, hapln3.S, ctnna1.L, cdh12.S, parva.S, dsc3.L, itga5.L, cdh13.L, dsg2.L, cdh20.S, bmp7.S, fat3.L,
cdh2.L, pcdh9.L, thbs3.S, ibsp.L, cdh5.S, itgav.L, itga4.S, rpsa.L, f11r.L, thbs3.L, itga2b.2.L, pcdh11x.L, dsc3.S, itga6.L, nectin3.S, pcdh17.L, bcan.L, bcan.S, nrcam.L, nfasc.S, lama5.L, pcdh20.L, cdh16.L, mxra8.S, pcdh19.L,
ctnna1.S, f11r.S, rpsa.S, cd44.L, cdh20.L, pcdh20.S

Further genes annotated to more specific terms (38):
arvcf.L, cdhr5.S, clstn2.S, clstn3.L, clstn3.S, ctnnd1.L, elfn1.L, elfn1.S, elfn2.L, elfn2.S, epdr1.L, ephb1.S, esam.L, esam.S, flrt3.S, fzd4.S, lims1.L, lims1.S, nid1.L, nid1.S, nid2.L, nid2.S, pkp1.L, pkp1.S, pkp2.L,
pkp3.L, pkp3.S, pkp4.L, pkp4.S, popdc1.L, popdc1.S, ret.S, sned1.L, tecta.2.S, tecta.L, tecta.S, vezt.L, vezt.S

GO term: cell adhesion
The attachment of a cell, either to another cell or to an underlying substrate such as the extracellular matrix, via cell adhesion molecules.
Identifier: GO:0007155
Parent terms: is a cellular process
Child terms with annotated genes: cell-substrate adhesion (16); cell adhesion mediated by integrin (1); cell-cell adhesion (104)
